# Mitchell syndrome

Organism: Xenopus tropicalis
Source: Alliance of Genome Resources disease annotations
Evidence codes: IEA electronic annotation

A peroxisomal disease characterized by progressive episodic demyelination, sensorimotor polyneuropathy, and hearing loss that has material basis in heterozygous mutation in the ACOX1 gene on chromosome 17q25.1.

Associated genes (2):
- acox2 (acyl-CoA oxidase 2, branched chain): implicated via orthology, IEA based on Acox1 (Dme)
- acox1 (acyl-CoA oxidase 1, palmitoyl): implicated via orthology, IEA based on ACOX1 (Hsa), Acox1 (Dme)

Identifier: DOID:0070516
Synonyms: MITCH
Parent terms: is a autosomal dominant disease; is a demyelinating polyneuropathy; is a Hearing Loss; is a peroxisomal disease
